L-cysteine desulfhydrase activity
Homo sapiens, Gene Ontology annotations

Catalysis of the reaction: L-cysteine + H2O = hydrogen sulfide + pyruvate + NH4+ + H+.

Identifier: GO:0080146
Parent terms: is a carbon-sulfur lyase activity
Aspect: molecular function
Evidence codes: IEA electronic annotation

Genes annotated directly (1):
- CTH (cystathionine gamma-lyase): enables, IEA
